regulation of toll-like receptor 3 signaling pathway
Rattus norvegicus, Gene Ontology annotations

Any process that modulates the frequency, rate, or extent of toll-like receptor 3 signaling pathway.

Identifier: GO:0034139
Synonyms: regulation of TLR3 signaling pathway; regulation of toll-like receptor 3 signalling pathway
Parent terms: is a regulation of cytoplasmic pattern recognition receptor signaling pathway
Regulates: regulates toll-like receptor 3 signaling pathway
Child terms with annotated genes: negative regulation of toll-like receptor 3 signaling pathway (4); positive regulation of toll-like receptor 3 signaling pathway (6)
Aspect: biological process
Evidence codes: ISO sequence orthology

Genes annotated directly (2):
- Hcfc2 (host cell factor C2): acts upstream of or within, ISO
- Src (SRC proto-oncogene, non-receptor tyrosine kinase): involved in, ISO

Further genes annotated to more specific terms (9):
- Ptpn22 (protein tyrosine phosphatase, non-receptor type 22)
- Trim3 (tripartite motif-containing 3)
- Rnf170 (ring finger protein 170)
- Ubqln1 (ubiquilin 1)
- Tnfaip3 (TNF alpha induced protein 3)
- Wdfy1 (WD repeat and FYVE domain containing 1)
- F2rl1 (F2R like trypsin receptor 1)
- Tirap (TIR domain containing adaptor protein)
- Peli1 (pellino E3 ubiquitin protein ligase 1)
